Organism: Homo sapiens
Source: ChEA3 tissue library, endocrine glands
Content: genes co-expressed with the factor in samples of this tissue

Co-expressed genes (300):
CILP, PI16, LOC100421166, SOX10, PCK1, ELN, SCARA5, ITM2A, ICOS, ASPN, ANGPTL7, PRRX1, FBLN2, ACSL1, FABP4, UCP1, H1-3, COL6A3, EBF1, TRAT1, PDE4D, KERA, KLF9, H2AC19, GAS1,
TNMD, CCR7, ATP1A2, MPZ, GASK1A, APOLD1, CD93, GPD1, CLDN5, CAPN6, ECM2, MFAP5, FXYD1, H3C11, ABCA9, CLEC4G, HDC, ABCA6, APOBEC2, STAB2, GSC, ANKRD2, MYOZ2, ASB2, IRAK3,
EBF2, PLIN4, H4C13, TRAV4, SMPX, ASB5, LMOD2, ERG, COL3A1, MPO, CELF2, SMTNL2, CAV3, PLIN1, PAX7, ABRA, FGL2, TRAV26-2, C1QTNF3, APOA4, ADH1C, SCN7A, H2BC8, NRXN1, DEPP1,
SYNPO2, ABCA10, TAGAP, AC018755.18, SALL4P7, H3C6, SAMSN1, VWF, MUC7, FXYD3, FP325317.1, H2BC21, MRGPRF, CYTIP, MAB21L1, KLHL41, MYL1, DPT, AC003002.6, FZD4, P2RY13, SH3TC1, ITPRID1, RP11-540D14.8, PPDPFL,
CDH5, TCAP, CTD-2224J9.8, TNNC2, LIPE, TMPRSS5, ACTA1, RP11-211G3.2, AC073850.6, MEGF6, DEFA3, APOL3, DIPK1C, PDLIM3, MYPN, AC004076.9, SEMA3G, PERM1, RP11-766F14.2, IGSF10, PXT1, AL022578.1, COL1A2, XIRP1, KRT23,
MEOX1, H4C6, WNT2, CIDEA, THBS4, MYH11, CACNG1, KLHL40, MYADML2, LRRC26, TMEM71, SFRP4, PITX2, ELF5, KLHL38, H2BC14, SGCG, COX6A2, TMPRSS11E, COL4A1, PLN, UCP3, MEDAG, SVEP1, P2RY10,
H2BC6, ABCB5, ZNF324B, MFAP4, HMCN2, ROPN1, H2BC3, TRAV13-1, H2BC11, GPC3, PTGDR, H2BC7, LPL, ADGRD1, PADI2, RP11-797J4.1, LAMA2, PYGM, CD163L1, EGFLAM, ITPKB, CLCA1, SOX21, C1QTNF7, H2AC12,
NCF1B, PECAM1, MPEG1, DMBT1, DEFA4, KLF1, RP5-1092L12.2, FAM74A3, C2CD4B, TCF4, ITGA4, ENPP7P2, IFNGR1, CHRNG, LPAR6, H2BC10, DCHS1, RP11-475E11.9, HCG4P5, FRY, CTB-133G6.1, CSF2RB, ANKRD34C, AC067940.1, MAGED4,
H4C5, BPIFA4P, TRBV10-3, CERS3, HLA-DRB4, CTSK, CDKN1B, CFTR, TRAV10, PLSCR4, SMR3B, NKX2-3, ZNRF2P3, H2AC6, PELI2, HNRNPCL3, ADAMTS17, TNFSF8, AD000671.6, SAXO1, RP11-720N19.1, AC008694.3, GTF2F2P2, ANKRD34A, AC003002.4,
RP11-723O4.6, CALCRL, CH17-124M20.1, BCRP8, SETP3, FSTL1, STAP1, CASQ2, CSRP3, CYCSP26, CD36, OR10AE3P, TGM7, LRRC53, BPIFB2, IP6K3, RP11-554D15.2, TLK1P1, CRCT1, GNAT2, IL32, AC026954.6, HNRNPCL4, DEFA1, NFIB,
COL5A2, FLT3, SEMA6C, SLCO5A1, H1-5, SMYD1, AZGP1, SLC5A1, AC011295.1, AOAH, SUPT20HL1, ACKR1, WDFY4, FCF1P1, LONRF2P2, OLFM4, C12orf42, KDM7A, PAIP2B, SOX2, APOA5, H2AC10P, PTPRC, KLRF1, FLT1,
RP11-54F2.1, GPR183, U91328.2, SERPINF1, OR2K2, TMOD4, RP11-259G18.1, SEPTIN7P9, FBN1, BEST3, MB, PMS2P7, PDGFRB, LDB3, OVCH2, RP11-382B18.3, RP11-311D14.1, DRP2, HMGB3P22, TXLNB, APOD, DEFA1B, AC005077.8, MYH8, RP11-573M3.3

Transcription factor: MEOX2 (mesenchyme homeobox 2)
